positive regulation of skeletal muscle satellite cell differentiation
Macaca mulatta, Gene Ontology annotations

Any process that activates or increases the frequency, rate or extent of satellite cell differentiation.

Identifier: GO:1902726
Synonyms: up regulation of satellite cell differentiation; up-regulation of satellite cell differentiation; upregulation of satellite cell differentiation
Parent terms: is a positive regulation of skeletal muscle cell differentiation
Regulates: positively regulates skeletal muscle satellite cell differentiation
Aspect: biological process
Evidence codes: IEA electronic annotation

Genes annotated directly (1):
- KAT8 (lysine acetyltransferase 8): involved in, IEA
